Organism: Homo sapiens
Source: Gene Ontology annotations
Aspect: biological process
Evidence codes: IDA direct assay

Genes annotated directly (3):
- PIN1 (peptidylprolyl cis/trans isomerase, NIMA-interacting 1): involved in, IDA PMID:29686383
- PPIA (peptidylprolyl isomerase A): involved in, IDA PMID:14993672
- PPIL1 (peptidylprolyl isomerase like 1): involved in, IDA PMID:16595688; IDA PMID:33220177

GO term: protein peptidyl-prolyl isomerization
The modification of a protein by cis-trans isomerization of a proline residue.
Identifier: GO:0000413
Synonyms: protein proline isomerization
Parent terms: is a peptidyl-proline modification
